Organism: Rattus norvegicus
Source: Rat Genome Database disease ontology annotations
Evidence codes: ISO sequence orthology

Genes annotated directly (4):
- Kif11 (kinesin family member 11): ISO from ClinVar PMID:25741868
- Plk4 (polo-like kinase 4): ISO from CTD
- Tubgcp4 (tubulin gamma complex component 4): ISO from CTD
- Tubgcp6 (tubulin gamma complex component 6): ISO from CTD; ISO from OMIM; ISO from ClinVar PMID:16199547

Disease: microcephaly and chorioretinopathy 1
A syndrome that is characterized by delayed psychomotor development and visual impairment, often accompanied by short stature and has material basis in homozygous or compound heterozygous mutation in the TUBGCP6 gene.
Identifier: DOID:0080105
Synonyms: MCCRP1; MICROCEPHALY AND CHORIORETINOPATHY, AUTOSOMAL RECESSIVE, 1; microcephaly and chorioretinopathy with or without mental retardation; Microcephaly and Chorioretinopathy with or without Mental Retardation, Autosomal Recessive; microcephaly with chorioretinopathy, autosomal recessive; TUBGCP6-RELATED CONDITION
Parent terms: is a autosomal recessive disease; is a Microcephaly and Chorioretinopathy
